ZNF593
Homo sapiens, miEAA, NPInter mature

microRNAs (7):
hsa-miR-874-3p hsa-miR-106b-3p hsa-miR-1915-3p hsa-miR-1972 hsa-miR-877-3p hsa-miR-15a-3p hsa-miR-18a-3p
